Disease: factor X deficiency
Species: Mus musculus
Database: Alliance of Genome Resources disease annotations
Description: A blood coagulation disease that is characterized by the partial or complete absence of factor X activity in the blood.
Identifier: DOID:2222
Synonyms: congenital factor X deficiency; congenital Stuart factor deficiency; F10 deficiency; F10-related disorder; factor X deficiencies; Stuart-Prower deficiency
Parent terms: is a autosomal recessive disease; is a hemorrhagic disease; is a Inherited Blood Coagulation Disease; is a Coagulation Protein Disorders
Evidence codes: IEA electronic annotation

Associated genes (1):
- F10 (coagulation factor X): implicated via orthology, IEA based on F10 (Hsa)
